primer
Homo sapiens, Harmonizome dataset GeneRIF Biological Term Annotations

Set type: biological term
Association: gene-biological term associations from literature-supported statements describing functions of genes
Measurement: association by literature curation

Genes (26):
- ABCA4 (ATP binding cassette subfamily A member 4)
- APC (APC regulator of Wnt signaling pathway)
- CCR5 (C-C motif chemokine receptor 5)
- CSMD1 (CUB and Sushi multiple domains 1)
- CTC1 (CST telomere replication complex component 1)
- FH (fumarate hydratase)
- GNAS (GNAS complex locus)
- HOXA11 (homeobox A11)
- HOXA13 (homeobox A13)
- HSD17B10 (hydroxysteroid 17-beta dehydrogenase 10)
- JAK2 (Janus kinase 2)
- KARS1 (lysyl-tRNA synthetase 1)
- P2RX7 (purinergic receptor P2X 7)
- PGK1 (phosphoglycerate kinase 1)
- POLB (DNA polymerase beta)
- POLH (DNA polymerase eta)
- POLI (DNA polymerase iota)
- POLL (DNA polymerase lambda)
- REV1 (REV1 DNA directed polymerase)
- REV3L (REV3 like, DNA directed polymerase zeta catalytic subunit)
- STN1 (STN1 subunit of CST complex)
- TEN1 (TEN1 subunit of CST complex)
- TERT (telomerase reverse transcriptase)
- VCAM1 (vascular cell adhesion molecule 1)
- VWF (von Willebrand factor)
- ZC3H7B (zinc finger CCCH-type containing 7B)
